ribosome binding
Candidozyma auris, Gene Ontology annotations

Binding to a ribosome.

Identifier: GO:0043022
Parent terms: is a ribonucleoprotein complex binding
Child terms with annotated genes: ribosomal large subunit binding (1)
Aspect: molecular function
Evidence codes: IEA electronic annotation

Genes annotated directly: enables, IEA (4):
- B9J08_000475
- CJI97_005470
- CJI97_000475
- MRS7 (Mrs7p)

Further genes annotated to more specific terms (1):
B9J08_004523
